Organism: Homo sapiens
Source: Harmonizome dataset DISEASES Text-mining Gene-Disease Association Evidence Scores
Set type: disease
Association: gene-disease associations from automated text-mining of biomedical literature
Measurement: association by text-mining

Genes (20):
FGFR2, FGFR1, FGFR3, FGF10, RAB23, MSX2, TWIST1, FGF7, VPREB1, FGF9, FGF1, FLNB, FGF8, MSX1, FGF4, MTM1, SPARC, CTSK, MPIG6B, MNX1

Gene list: pfeiffer syndrome
An acrocephalosyndactylia that has_material_basis_in mutations in the FGFR1 and FGFR2 gene which results_in premature fusion located_in skull. (Human Disease Ontology, DOID_14705)
